Disease: amelogenesis imperfecta type 2A1
Species: Homo sapiens
Database: Rat Genome Database disease ontology annotations
Description: An amelogenesis imperfecta that has material basis in homozygous mutation in the kallikrein-4 gene (KLK4) on chromosome 19q13.
Identifier: DOID:0110057
Synonyms: AI2A1; amelogenesis imperfecta, hypomaturation type, IIA1; amelogenesis imperfecta pigmented hypomaturation type; amelogenesis imperfecta pigmented hypomaturation type 1; amelogenesis imperfecta type IIA1; KLK4-RELATED CONDITION
Parent terms: is a autosomal recessive disease; is a Amelogenesis Imperfecta Hypomaturation Type
Evidence codes: EXP inferred from experiment; IAGP association of genotype and phenotype

Genes annotated directly (1):
- KLK4 (kallikrein related peptidase 4): EXP from CTD; IAGP from ClinVar; IAGP from OMIM; 1 more
